Transcription factor: CEBPB (CCAAT enhancer binding protein beta)
Organism: Homo sapiens
Source: TFLink, small- and large-scale evidence (part 1 of 5)

Targets (16753):
PCDH19, CLCN2, RAMAC, ZBP1, GALT, TP53BP2, CHP1, TES, SPIRE2, RAN, PGLYRP4, USP3, SPAAR, CD93, OR10A4, PKD1, RASSF8, FAM153A, SLC9B1, NIBAN1, GBP2, OXSM, RNF8, LRRC14B, THTPA,
SPECC1, CLSTN1, VPS28, UFC1, LRATD1, ADGRL3, CCDC200, ECHDC1, C3orf86P, JUND, GALNTL5, GALNT14, ZNF793, SRP14, OLFML2A, ARFGEF1, STX16-NPEPL1, ATM, KRT10, TXNDC11, KLK8, KRAS, ZNF283, MTMR6, TMED1,
NAT1, DESI1, TTC7B, NUDT19, VPS33B, ITGA9, PTPN4, GSDMD, UBE2E2, SLPI, PANX1, PARD3B, TRAPPC9, TNFRSF25, SPIB, SLCO1B7, OR4A16, ZNF549, YME1L1, TRBV6-7, HSD17B6, LGSN, TRDJ2, PCDHGC3, SLC1A5,
GARIN4, TMED10, ARPC1B, PHYHIP, DCTN5, TMOD2, LYG2, MYO18A, ALDH3B1, YWHAE, DNAH9, GSTO1, RASAL3, DPM1, PPP4R2, NHSL2, C3orf80, VSIG8, BICC1, HARS1, ABHD17A, LOC112694756, DNAL4, CLN5, FOXR2,
ZNF425, ENTR1, WHRN, WWC3, DERL1, MGAT4A, ZNF385A, ZMYND15, IL13RA1, WDR25, KLHL38, ADAM22, DELE1, TRMT44, EPS15L1, UQCRHL, RPL10, CTDNEP1, SLC25A13, HYLS1, EPB41L1, GSKIP, MYOT, TMEM128, AOPEP,
TCN2, RAD9A, GABRA5, LCE3D, NOL6, CDH22, XAGE3, CHRDL2, MAMLD1, ADAM28, CHST1, ZCCHC2, STYX, TIAM2, AKAP17A, MINDY4B, SMC2, HIVEP3, TMEM8B, GARIN5B, PHB2, C8B, ADAT1, ELMOD2, OR8G5,
MRFAP1L1, SLC35A1, UNC45A, NFKBIB, GNA11, PRR16, IFNGR2, GABPA, RNF40, RGS9, COL9A1, MRPL51, IBTK, CRACDL, TEX29, ICMT, POLR2J, SKIC3, EPPIN, ISL1, ZNF843, DDAH1, USP54, ASAP1, HOXC6,
P3H2, USP15, GTF2A2, IAH1, LMAN1L, MFAP5, ZDBF2, TLR1, TNRC18, GNE, URI1, RFPL4B, DGKB, ATP6V1B2, SLC6A3, RPE, ZMIZ2, FGD5, SYMPK, TMEM263, BOD1, PGC, TPST2, SH2B1, MGAT1,
EPB41L4B, NECTIN2, ALKBH7, CD151, SHC1, LILRB1, ATP5ME, SLC4A5, FYN, HOXB8, TGM1, DSCR8, FAM181B, NKX2-4, MANSC1, MRPL49, UVRAG, OR10AG1, ITIH3, RUNDC3A, HHATL, INPP5B, WIPF1, NEK10, TUBB,
FBXW11, COX18, MYO9B, USP16, EFCAB11, TMEM70, MAX, SOX1, PLEKHA2, LRIG1, SMPD2, UTP6, MYBPC2, TMEM242, ADRA2A, LRRC27, CHST12, SPTB, SEL1L3, LEMD2, PHOX2A, ERG28, ZIC4, MUC16, SRBD1,
FBLN5, DUSP10, OR4D5, TBC1D4, PRDM10, YIF1B, CFHR5, TLK2, CAPNS1, KLK1, SLC37A2, ZFP2, ANO3, PHF13, AMER2, CTDSPL2, IL4, CD274, DPM2, CNGA4, SPAG9, TNS1, EXTL1, LRRN3, LDLRAD2,
LOC645967, SRXN1, MRAP, TATDN2, APEX2, BIRC5, RCAN1, UHMK1, TSEN54, DENND4A, ZNF585A, RPS6KB1, NHP2, PTK7, HINFP, DENND6A, HSDL1, CACNA1E, PTGDR2, KRT19, TBC1D30, XKRX, PCYT1A, LGALS8, SULT6B1,
BTBD10, RRAGC, RAG1, SINHCAF, CD4, SIN3A, ZDHHC4, CSRP1, IDH3G, ZBTB21, CYP20A1, QTMAN, KPNA1, PMS2, LPAR1, EMC3, OTUD3, HYI, GADL1, MAGI2, IRAK4, DUSP28, ELAVL4, APELA, PUS10,
SIX1, DYNC2LI1, PRKRA, SYN1, TRIML1, TCERG1, EIF3E, OR51E2, TSKU, ALOXE3, RAB5B, ZFTA, CARMIL1, KCNMA1, GPC6, GLYATL1B, LRRC3B, PTGES, UGT8, CYB5D1, CDK16, NT5C3B, CDH16, TTLL5, DPP9,
ACADM, DMD, KEAP1, MAD2L2, TYSND1, AP1M2, MYPOP, VIPR1, LARP1B, VARS2, INSIG1, TFF3, SGCE, SPRY2, SYT8, SEMA3D, SNX13, GPLD1, CFAP91, SOCS1, TLR7, ATG4A, ABCG5, PTPRA, UXT,
DDX31, COL9A3, MMUT, LGI1, ZNF597, TRIM46, ARHGAP11A, PRSS38, PDF, NXNL2, SAMTOR, ZNF12, MSH6, DCLK2, DOCK1, MORC4, NDUFS7, NNT, EIF4E, TM9SF3, BEGAIN, ZNF732, ACADL, MDC1, SERPINE1,
ZNF28, ANAPC16, FXYD1, CD81, METTL15, ZNF275, CREBBP, AK6, CA14, RSKR, CCR5, ZNF19, GABARAP, CFAP69, PPIH, DDX60L, KIR3DX1, TMEM200A, TMC7, CELF5, EPYC, RDH5, RFLNA, RAI14, PLAAT5,
TJAP1, DYSF, TMED4, MAP3K20, BACE2, TAS2R4, NLRC3, METAP1D, CASP5, TBC1D7, HAMP, TACSTD2, DRC12, PSMC4, SLC25A53, GCNT7, NME1, TMPRSS5, SDE2, ARHGEF4, MAPK10, MCRIP2, PRPS2, LACTB, MLXIPL,
SEZ6L, PLD5, LIFR, ZIC2, MCOLN2, NADK2, CCDC85A, RFESD, VASP, NCR2, ZNF724, LYPD6B, NYAP1, SFTA2, PLEKHA7, GAS2L1, DHX32, STIL, CYP19A1, ATG13, FAAP100, USP33, USP37, MTRF1L, TAOK1,
LPAR3, ADAMTS1, AQP3, CDH3, RPAP1, STRN4, RAB3C, MMD, WDR38, HYOU1, VSTM2L, C1orf35, CHMP7, ZMYND8, ASTE1, TMEM38B, CTSF, FSBP, PELP1, MRPS31, MYO6, CA8, SLC67A1, LRRC31, SLC25A44,
MUC20, MYH10, TRBV23-1, PPID, HRK, SLITRK1, CCDC43, SPINT1, EIF4G1, TAS2R50, SUCNR1, RASGRF2, ABHD17C, RUNX1T1, PPM1D, SSTR3, ECHS1, SLC35B4, LIN7A, C9orf152, GIMD1, KRTAP9-6, OVOL2, TRBJ1-5, CFAP54,
EGLN2, RAB24, CRABP1, PRKACB, RAB44, BCL11A, DDOST, IRF2BPL, ZNF512B, PES1, AK2, FMNL2, NR3C1, C8orf34, PHGDH, EP400, LSM7, CTRC, VIL1, CATSPERG, KRTAP21-1, MIA2, TMEM9B, APOC1, TKT,
PTPRO, SDF2L1, SHD, ZCCHC9, BPIFB2, CPNE4, DDX17, AMBRA1, DOP1B, ACTMAP, SELENOV, TAF11L12, SLC7A6, RUSF1, SCRG1, ANKRD28, DACT1, NBL1, DNAJC4, RNF128, SEC13, COL18A1, PPP2CB, KRTAP5-10, PLPPR2,
COXFA4L2, KIZ, ABTB3, CENPF, ECI1, GJE1, SELENBP1, RNF141, PHYHD1, SORBS3, OTUD4, SLC27A6, KHDC1L, KBTBD8, RNF26, ZFC3H1, FASTKD2, ERVFRD-1, CLNS1A, RCAN3, GPR137, USP21, TRBV15, STK16, ODR4,
CCAR1, KLHL18, OPRPN, SERINC3, TBCD, DSTN, MPP4, PMPCB, SDAD1, CCDC88C, C4orf33, EME1, LOX, CFL1, PAN3, FRMPD4, OR2T1, DNAJC18, CACNA1G, ART4, WDR91, CCDC191, LRRC66, IL1RAPL1, SREBF1,
MTRNR2L7, PTMS, LBX2, OR5D18, GPR19, RYR2, ABL1, PER3, MT1G, NTMT1, SCP2D1, ACBD3, NKTR, DMGDH, NPPC, ITIH2, SECTM1, IFT80, TRAF7, GPHB5, SEPTIN3, YBX1, RECQL4, EPSTI1, RAB3IP,
CLHC1, DIAPH3, SMIM7, GATA4, ABCA10, THOC7, GPD1, SFMBT2, NSUN3, DYDC2, EIF2AK3, BROX, OR5V1, ZNF397, ITGAX, FBXO8, P3R3URF-PIK3R3, LNX2, TTC27, NLRC4, NOTCH2NLA, OXER1, PLA2G1B, RPL29, HLX,
MYRF, SURF4, CLDND2, FASTKD3, WDCP, CRY1, POLR1H, HEATR3, BLOC1S4, MATN3, APOC3, GSTM4, SATL1, KDF1, TMTC4, RPF1, LGALS3BP, SLAMF1, SPART, CYP2D7, ELAPOR1, GGH, GLRX, ZNF717, FIG4,
MFAP4, ZC3H12D, PCDHB12, ART1, FUS, PDCD1, BMPER, C19orf47, MSTO1, TMEM82, CNR2, DBNDD1, DUSP26, VLDLR, RIPOR2, SP8, STK3, PKP2, ACSF2, INSL6, TRNT1, RNF144B, AEBP2, IL1R1, ARL8B,
PSME4, PKIG, AHCYL1, WFDC8, DUSP14, PSD3, CRH, RPL26L1, BMPR2, LTB4R, CABLES2, LYZL1, RFPL2, CCR3, ZNF263, GIPC1, ATL3, OR52Z1, CNEP1R1, LMO2, PEX6, CCHCR1, TAF8, CACFD1, PRKCB,
WNT7B, C18orf54, TRUB1, ZNF709, NHLRC2, BTNL2, CCL2, PPARGC1A, LRRC8D, KLHL34, S100A9, DCTN6, FGF21, NINJ2, DCTPP1, KCTD6, TRAV25, TSR3, COL28A1, PIK3CD, TGFBRAP1, ENTPD7, ACO2, GIP, LDLR,
SLC25A30, EHMT2, WNT2B, PDZRN3, HELZ2, NUCKS1, SYCP1, NECTIN4, DPEP2, SLC16A5, SYCP2, DENND2B, SP110, ZDHHC13, RBM17, PLK3, TMEM178B, ZSCAN5A, NGEF, AGPAT3, ZNF644, ZBTB12, TMEM114, ST6GALNAC2, KCNH5,
BOC, PKDREJ, HGFAC, TRABD, DEDD2, EPO, MCM6, ADAP1, PARD6G, DGKA, NOB1, KLF15, TSLIG2, THYN1, KLRF2, REX1BD, LENG8, GDI1, FRS2, MDFIC, C3orf18, BUD31, WDR75, QPCT, FAM163B,
ADCY3, PTCD3, EPC1, KARS1, SGK3, SLC25A23, POLR1G, UACA, MRPS23, NLRP11, COX7B, MITF, TOP1, TSPAN12, LINS1, KRTAP9-7, IKBKB, RLBP1, ZBED8, APOBEC3B, SBNO1, SPMIP3, PRELID3B, MARCHF10, OR2M2,
ASF1B, TAMALIN, ANKMY2, PGM3, SBSPON, MED13L, PNKP, OR6K6, MRPS18B, TPGS1, NCBP3, DTNBP1, ERRFI1, FLOT1, CHST7, DCAF16, NRF1, HOXD4, OR2A5, SLC1A6, ZFPM1, TGFBR1, MARCOL, CNOT6L, MSMP,
RANBP9, NUBP1, ACO1, KRTAP10-10, ZNF140, AFAP1, IL11, MKLN1, BCCIP, FGF14, MAMDC4, CNTN6, S100A8, DNAJC28, G6PC3, TRAPPC10, ATF7-NPFF, SPACA3, PRSS50, NPHS2, RPS4Y1, SF3A1, SLC38A4, CHMP1A, TBKBP1,
TIGD3, MTMR14, OPN3, SOX30, RASSF9, SSC4D, RUSC2, EDN3, NFKBIL1, LHX8, CXCL2, SERPINB4, CCDC51, HS2ST1, ACSM2B, CCT4, ST6GAL1, CALM2, F13A1, GPATCH4, BRCC3, SEC24C, TRIM11, FANCA, SDHB,
ZNF529, LRRC75B, KCNK10, CTSG, SETDB2, SEMA4F, PDCD1LG2, CCDC82, CFAP251, USP40, GRB14, MAN1A2, PIWIL2, GPER1, IFT20, NR2F6, REPIN1, PRDM5, DHX33, ZNF766, SHCBP1L, RARRES1, HFE, CALU, BCL11B,
NXF3, CBFB, KLK11, MT-CO1, CIMIP2B, NKG7, PSMD11, PELI3, MYO3A, PROK1, MTAP, CCL18, LUZP2, OR1G1, SMAD1, P2RX5, TMEM268, ARTN, RPL15, MGLL, AMHR2, LCE3E, LAMP3, HIF1AN, RCAN2,
DAAM1, GATM, TMEM168, TMEM134, TPBG, RPL31, ANKRD62, WDR90, MESD, TMSB15B, ZHX1, MSGN1, ANK2, NXPE3, FGL1, MBD5, HEMGN, TEX30, H2AC7, TLR5, TAOK2, GET4, NOL3, GUCY1A1, ANKRD46,
CCDC42, CCDC80, MFSD1, CPTP, TAF1D, SEC23A, IDH2, CATIP, TGIF2-RAB5IF, SOX14, CETN2, CLEC7A, PLAG1, LY6K, DGKI, EML1, SGPP1, ZNF175, SENP1, STYXL1, CHL1, SIX2, RHBDL1, ARGFX, TICRR,
NCOA4, SPO11, THOC6, IGFBP2, ASPHD1, PLA2G15, SUCO, FBXL3, SFMBT1, COX6A1, CEP57L1, MGST1, ZNF428, HGF, NUP98, ST6GALNAC1, BCL3, KCNF1, EFR3B, CDCA7L, TNRC6A, KLHL28, PAX5, CCDC198, ARID5B,
ALDOA, PPCS, PLA2G4F, LMOD1, IFT52, MINDY3, TBCCD1, ABHD18, TRMT5, UBQLN4, RORC, TNFSF15, ANO10, OSGEP, C19orf53, PHF7, DAPK1, UNK, ZNF205, ERGIC2, CYB561D2, HDAC10, DMBX1, NDUFA5, MSL1,
TOMM40, FBXO40, KRT72, SSX2IP, PGLYRP1, UGGT1, CAMSAP1, CLOCK, LRRC42, NPC1, CROCC, WDR64, TNFSF12, PLOD1, RLF, LEAP2, IPO8, EDA, CD320, MLC1, DCAF15, SLC39A4, SEC31A, SMARCA5, RIPK4,
RPL17, PCDHA9, PLEKHG3, ACOT7, IGLV1-36, TM9SF4, HILPDA, UGT1A8, HOXC9, DDX6, SPINT3, PRR5-ARHGAP8, CLCNKA, RBM24, FEM1A, PIEZO2, TRABD2A, FAM184A, TMEM245, RAPH1, CRIPT, SPIDR, PSRC1, KCNS2, RMND5A,
GOLM1, ST8SIA3, PDK4, CALN1, TRGV10, VAV3, NMU, UGT1A6, TOMM7, FOXA3, DEFB133, HACD3, TMEM254, MPHOSPH9, SIGLEC8, CFL2, FLOT2, SPTBN5, ZNF143, GDF1, CD302, EEF2KMT, TAF9, IL3RA, NOS1AP,
IGLV5-52, MCRIP1, SHC4, NEK6, SHROOM4, REEP6, TMEM165, PYDC1, SLC38A6, TRAJ53, INTS11, SPMAP2L, HLA-DOB, PTDSS2, MTRNR2L11, DMWD, NR1H3, OR10A7, ATF3, FTSJ3, FBXO16, BID, BMPR1A, SLC16A6, ARL5B,
COPZ2, CIBAR2, TRIM49B, MMP25, NOTUM, POU2F2, CENPS, ARL6IP5, OXR1, IL18, ATXN7L1, KLHL31, FAM219B, CCL5, AADAT, PGAP2, MGST3, KDSR, SERP2, ZNF480, RPS19, ZNF487, TCAIM, MROH5, TLCD4-RWDD3,
DAZL, ALG10B, SLTM, ANKRD24, ATAD2B, TMCO5A, NUP188, PELI1, LMAN1, BOLA3, TBCE, SLAIN1, CHID1, VAV2, VCP, SEPTIN11, OSTC, MZT2B, BPIFA2, ZNF214, MECR, FGD6, SLC28A2, SPAG16, IFNA4,
PIP5KL1, MFAP1, IL5RA, AHSA1, FANCM, PBX4, NTF4, BMS1, ATOSB, AFG3L2, BMP4, MAP1A, NAA35, RFX2, HDAC3, VSIG10, ADAMTS10, BMF, PUM2, ITFG1, PDIA5, GAN, SETD2, MRPL22, CTR9,
LITAF, SEC11A, OSBPL3, METTL1, THUMPD1, KRT4, ATP5MJ, ZNF516, CDK5RAP1, FEZ2, FOXRED1, RUNDC1, NPR3, OR51S1, EXT1, LPCAT2, STMND1, IDI1, EIF2S1, RAG2, ZNF780A, DAD1, ARMC2, SORD, DDX43,
KMT2E, NOL11, ADGRF4, ELOF1, PAAT, NOC2L, TMEM150B, ZNRF2, CRTC1, ZBED3, OR5B21, PFKFB2, SYF2, DNAI3, MBNL3, OR6C75, EPS8L1, TEX56P, LRP2, COL16A1, CHCHD5, CDS2, MEX3B, TRAJ43, FBXO31,
TFCP2, OR10A5, UMOD, MRPL47, KCNN1, MXD4, FGFRL1, BCAS3, TFB1M, SLC7A11, HSDL2, TMEM215, NT5C1B-RDH14, MUS81, ZNF222, RNF2, FAT2, MVB12A, PSKH1, STK39, RAB39A, MRPL48, VWA1, PTCD1, PLD6,
NRXN3, SLC25A6, TRBJ1-4, ACTL6B, SMIM20, KMT5B, ANHX, MC5R, ACOD1, TIMM29, PTPRE, MEX3C, GTPBP10, IL3, USP25, TDRP, DERA, PRMT3, ENPP4, CCL8, DNAJC8, SPP1, SF3A2, TUT7, IFIT1,
ZNF789, NEXMIF, RBM23, SLAMF7, IL22RA2, B4GALT1, INPP4B, ALB, RFWD3, WDR97, HLA-F, FARP2, RTCB, EEF1A1, UQCC6, STOML3, TASOR2, ACTRT3, SDK1, CHERP, PCSK2, ZSWIM6, CFAP418, SFPQ, ABCC10,
SNTG1, C5orf22, MOGS, HLA-G, RAD21, IL17RC, ATRX, NPTX1, PIK3R3, CDK17, JADE1, MT-ND3, ODF2L, KCNIP2, ADRB1, ST3GAL4, TBC1D10B, BACH2, TMEM190, GBA2, RAPGEF3, GPR17, SACK1D, PLCH1, SPIN3,
PPP1R3A, HSBP1, URAD, IL17F, GNB5, IL7R, CDC14A, COL17A1, EDNRB, OR6A2, PRR15, RGS16, STEAP1B, ZNF7, CCL11, CRMP1, CHD8, STK32B, CTXND2, HERC4, SEC22B, CORO1C, IFT54, EEF1G, EIF3J,
ABCB5, PLS1, TSPYL1, ERMAP, NAA15, IDH1, NBPF26, SMIM8, BRIX1, MGAT3, S100A14, MCCC2, CASP14, MCMDC2, NFIL3, PROB1, HTR1A, STAP1, PSMD5, BTAF1, GRAMD1B, NDUFS1, CCDC25, DUSP11, CXCL1,
CLRN3, RXRB, CENPP, CYP26A1, CENATAC, OR4A5, PEX14, CENPE, CIB2, ATP6V1C1, VPS37A, ABT1, RRP1, IL1RN, PWWP2A, SERPINB3, KRT6A, USP9X, MPZL1, RPF2, TLX2, FBXO28, NRCAM, SPATA12, TMEM238,
LRRC25, MRPL55, CHST6, ING1, GRK5, MSH2, BMI1, ARHGAP25, IRF5, PDE4B, ANAPC15, SPMIP2, DMC1, GLTPD2, CPLANE2, SIX4, LRMDA, IKBKG, OR2AP1, ENTPD1, KPNA6, IFNA6, DHPS, CA10, FRZB,
GAMT, MAT2B, DENND10, RPS19BP1, B9D2, DHRS7, TBC1D2B, SOFU1, ZSCAN23, TPCN1, RNPEP, DNAAF9, TUBGCP2, ATAD5, REM1, AMTN, MON1A, CD37, INPP5K, TAS1R2, MT-ATP8, DCUN1D4, ITGBL1, ANKRD34C, SLC6A5,
OPTN, RGS18, TOP1MT, CAPN2, POLR2G, PTPN23, RAPGEF2, PRSS8, GPA33, HOATZ, PMPCA, PDCD5, EMC9, PGBD2, GNG2, MINDY1, NUBPL, DERL2, PNRC2, STYK1, ETFDH, NOS2, FAM131C, GAK, SUZ12,
WHR1, GPRC5D, WDR55, TJP3, FSD1L, MNAT1, SLU7, ITGB3BP, KRABD1, NUDT5, EIF2S3, MRPS5, CHIC1, MYBPC1, CCDC28A, HTRA4, BGN, NXT2, PEX26, LIPC, RELCH, TMIGD2, NOX4, LCE1E, SOCS7,
HMGCL, ZRANB1, SMIM19, AP3M1, FKBP3, MXRA7, CDCA7, NWD1, RBM6, KIF3C, TRDN, KLHDC8B, RAB26, UMAD1, SEPTIN5, CTSZ, CIDEC, STS, SMAP2, ADGRF3, VSIR, IGFBP7, ZNF519, CR2, C9orf40,
TINCR, NPR1, BMP10, GET1, WDR18, HSPB8, MEF2D, OSBP2, MARK2, POC1A, LRRK2, RAB11FIP2, PGBD5, SOS1, MRPS33, EME2, SMPD1, TM4SF4, XPOT, HCN3, TAP2, SASS6, EIF4EBP3, PCDHGA6, MIB1,
MYH8, PCDHGB6, PDIA2, ACTR10, CSTF1, DKC1, EHD4, IER2, GCC2, DSCAM, TLR6, ATAD3C, RASGRP3, LCP1, VPS35, PLLP, OR4Q2, PPCDC, SLC47A2, MARCHF2, ADSL, ASB16, DMRT3, VCAN, RHOG,
MAPK4, HDAC1, FBXO24, OR10G6, EIF3G, MYH1, TTLL6, OR4Q3, RCSD1, GPBP1L1, ADRA1B, MT-ND2, CTBP1, C12orf76, NRBP1, WDR6, PPP3CB, BBC3, TEX19, TP73, DGCR2, SLC68A1, EVA1B, NBPF15, IGLV3-22,
TMCC1, CHUK, CD28, ZNF705A, NDUFAB1, MX2, KYAT3, FAM20C, ZNF610, THEM4, NUCB2, GNAT1, TFAM, UGCG, IWS1, NUAK2, ENDOG, FBXO38, USP9Y, APEH, MTFMT, TTC39A, ZNF891, GK, MAP2K6,
GHDC, SS18, ADAM32, ZNF625, CCR1, LPO, MDK, TSKS, CYTH4, YTHDC1, TAF7L, GIMAP1, ZNF691, DHRS1, ELP4, DEXI, GFPT1, WDR33, CALHM1, RALY, YARS1, ADAM10, ARHGEF2, SPRY4, CYB5R2,
TBK1, PIK3R5, P2RY13, SESN3, TTPAL, PWWP3A, SLC19A1, MXD3, ITLN1, SEC23B, XRCC6, SDR9C7, SPCS1, NLE1, AQP5, ZMPSTE24, EVA1A, ATG10, PDCD10, ZP1, SNX24, B9D1, ZNF513, MAP3K11, SPIRE1,
GRINA, CYP8B1, PRPF6, RIOK2, TXLNB, PFN2, NTAQ1, TZMP1, TPRG1, ZBTB11, MAPK3, TMED2, TIGIT, MT1H, CBR1, BLOC1S2, FAU, MAPRE1, FAM13C, GUCD1, LARGE1, NSUN6, ZFHX2, SLC25A39, ARIH2OS,
HOXB3, TMEM205, LMNB1, SBNO2, CNNM4, SFXN2, DHX57, TMEM150A, AFTPH, ERMARD, RETREG2, MOCS3, MUC13, CNPY3, CGN, TRAIP, ANKRD30B, CEACAM6, KRT40, REL, ANXA8, RIN2, DNAJC1, NABP1, SLFNL1,
PTPRJ, EGLN1, KCTD5, SRGAP2B, FAM178B, ZNFX1, ZNF420, PTPDC1, SNRPG, PPP3CC, SMARCD3, SAPCD2, EEF1AKMT3, ING2, RAD51AP2, PRDM4, HDAC11, CHAF1A, ARHGAP30, FAAH2, M1AP, ARHGEF37, AP1S1, MYO5A, UBALD2,
SLC22A14, AP1G2, TRIM69, IGKV1-6, RAP1B, FBXO48, CRHBP, GRPR, PDLIM3, PAMR1, LRFN4, WNT4, ALDH6A1, NUDCD1, HEXIM2, DAP3, PCSK7, BAG4, COG2, ACBD6, DOLK, SEC24A, PEAK1, ZFR, RASGRF1,
RRP15, SACK1A, LRRTM1, MRPL32, CDHR2, ZNF136, OR2S2, CSTPP1, PLA2G2C, UGT2B11, ATP6V0B, ICAM3, ADGRG1, KRTAP6-1, MALL, FRMPD1, UROC1, RNF224, TNR, PLXNA3, MGAT4C, FRMD5, TNFRSF10C, MBIP, PNMA8C,
SETBP1, RAD18, RARRES2, KRT78, CHTOP, ZSWIM8, PPP3CA, PKD2, RGS9BP, RBM15B, ADAM18, KIFC2, EXD1, AHSP, ANAPC13, SMCO2, INTS13, PMS1, OR8H1, SEMA4A, IL24, SIDT2, N4BP2, IGHV1-58, ZNF605,
MAEL, CA3, FUNDC1, TMEM68, ITGB2, GCAT, MLYCD, TRIM33, RIPOR1, MRPL38, H2BC26, ACTN1, DENND1B, DUSP18, GVQW3, CTDSPL, PITPNC1, GCDH, TEX22, HOMER1, TMCO6, MPC1, MT-ND4, CSNK1G1, PDE7B,
TIPARP, ELAVL3, PLEKHJ1, ZCCHC3, NAPA, GPR137B, PKP4, ANO1, POMP, ORC4, IFNA14, NBPF11, LRRC75A, NUDCD2, RNF43, ARMH2, TRAF5, PSMD3, STAC3, NPHP4, SYNGR4, C1GALT1C1L, PDE11A, ASPG, TIPE1,
LIX1, S100Z, OR6C6, DDC, ANAPC7, ZNF879, DOCK8, ZMYND19, BEND5, TUFT1, FA2H, MIX23, HMG20A, TMEM100, ATP2A1, TAF1C, C19orf25, RHOD, YIPF7, PAIP2, C11orf52, NFIA, ARL2BP, SLC7A4, AKR1E2,
CPSF7, MMP3, CGNL1, CCDC14, AKAP19, MRPL24, FZD1, APOBEC3C, CA2, KRTAP25-1, GTF3C6, KCTD16, NGDN, PIN1, ZNG1A, USP35, UBXN7, GOLGA8B, DMRTA2, CERS3, RAB3GAP2, ZBTB18, OR10G4, ERH, ASS1,
ZNF587, YEATS2, CDADC1, CCAR2, MOG, RPS17, KDM2B, PI4KB, IQSEC2, SERPINA10, NSF, VWA8, ZBED4, CENPBD1P, DOK1, ATP5PB, LYAR, ZNF628, MALSU1, GALNT18, IGLJ5, KIAA0319L, PCBD1, CLIC3, NAGA,
OR5C1, NUP210, MFN2, RSPO2, CDK5RAP2, DHODH, HGSNAT, TSPAN32, CCDC87, SIM2, EPRS1, SLC66A2, MTBP, P2RY1, NPFFR2, MAU2, TRMT10C, ASDURF, CDC5L, CAPN5, BPI, MRPS28, KYNU, LYRM4, OR52K2,
MGAT4B, CHD6, WWP2, SP3, ATXN10, PRAM1, CFAP300, LZTFL1, ASB11, DDR2, UBA1, CBFA2T2, MYL9, FAM169A, ZNF286B, PITPNA, UBA7, PDP1, IGHV4-34, EIF3A, CDC7, ASB4, ECM2, SECISBP2L, FNDC1,
ARK2C, MARCKS, LBHD1, RAB5IF, OPA1, NDUFV1, ASAH2, XRCC2, METTL2A, PEX10, TRIM16L, SLC22A7, GTF2F1, SOCS2, KLRC4, SLC35E1, GOLGB1, ARMC3, CRIM1, TRIM14, NF1, NDUFS4, HIGD1B, CFAP276, NCAPH,
PFKFB4, MYDGF, HAX1, MANEA, GNPDA2, POLG2, NLRP10, HOXC11, KRT3, USP39, PMVK, CFAP206, RHCE, DNAH12, NDUFA2, CYP3A4, SPARCL1, RBM18, WNT3, NTRK1, CPE, IPO7, COL24A1, GMPR, OAS1,
RIPK3, FMNL3, SNTB2, BTBD7, PARN, ZNF300, CCNC, GPR82, TMEM91, CMTR2, NCOA7, NIN, ZNF728, KAT7, ISY1, THAP12, CCNH, DUOX1, RCOR1, KCTD3, POLD2, TMEM119, APOBEC3G, PPIA, RAET1G,
CHMP4C, DISP3, TMTC1, STK11, ENOX2, SFT2D3, TAB1, SLC8A2, CDCA4, ATRIP, SLC25A38, ANKRD16, KATNAL1, PSME2, MYH3, SCYL2, CHPT1, MIMS2, IRAK3, FAM3D, ZC3H11A, PZP, STXBP5L, IFT140, SLC22A8,
SH2D3A, LSM2, KLHDC7B, CLPTM1L, MTX1, TSPAN16, PLBD1, ZZZ3, C1orf54, TREM1, SRRM3, APOBR, TIMM23B, CCDC159, ARF1, EXOSC8, PXMP4, ARL16, ASGR1, TNP1, PRAMEF19, IRGC, LGALS9, AZI2, IL20RB,
ZFAND3, TEX9, PCNX1, MPST, CCDC78, ZFAND6, ADH1A, CARD9, BARD1, MCM3AP, TMPRSS11E, HMGB3, DLG5, IKZF1, ASMT, ZNF277, ALKBH5, LRRC14, UPK3A, UBE2C, PPP1R12B, KIR2DL1, CFAP100, COMMD8, TRMT1,
IL18BP, PRPS1L1, DHDDS, GNGT2, RAB9A, GNG11, LRP10, FBXL20, SSH3, ZNF441, KLHL27, NKAIN1, CDK6, RBM42, GAPT, VPS26B, HMCN2, NKX2-3, CAMTA1, EXOC1L, H2AJ, PAFAH1B1, NPSR1, LASP1, STRAP,
TMEM272, DNAJB12, DTWD1, GPBP1, ATG4D, BEST3, CRTAP, RANBP3L, TCEANC, KYAT1, ZYG11A, OIP5, TSNAX-DISC1, PPP2R2D, MRPL58, NFKB2, TTC39B, SLC46A3, POTEC, BLTP3A, FXR1, CAV1, ZXDC, OXTR, CCDC125,
ZNF20, AGAP1, CISD1, DISP1, NOTCH2, ZNF391, MIEN1, CCND2, PCMTD2, PLEC, MARK1, OASL, MTRNR2L1, OR9G4, TMEM151A, MYO15A, RMDN2, GALNT12, PARP9, GPD2, MTRNR2L5, AGBL5, DNAJA3, ATG16L1, CXCR5,
NUP93, PRIM2, SNX2, PTPN20, ZBTB8B, PCNX2, CDC42SE1, ZNF433, TOP2A, TIFAB, TNRC6C, NDUFA9, KIDINS220, ABCC6, SPRED1, NEDD8-MDP1, DAGLA, SLC39A7, BCAS1, MEDAG, AFAP1L1, SENP3, GDF11, P2RY12, UGT2B17,
BAMBI, PRAMEF20, HMCN1, HSPA4L, NCAPG2, UNC79, ASTN1, PACSIN1, ASB17, LMBRD1, NDUFA3, ANKRD34B, NQO1, TEX48, RRS1, FAT4, TM2D3, DDX20, S1PR3, ZC2HC1B, SRGN, PINX1, PADI2, RAB8B, TST,
SUSD6, NRSN2, ARID5A, DDB2, MNMIP1, GGNBP2, GPR18, CYP2A7, RNF175, SEMA4C, TMEM102, PLAT, LMNTD1, LAPTM5, ALKBH6, PTPN13, ELAPOR2, AGAP3, DKK3, TFEC, RRP9, SH3GLB2, HRH1, KCNE1, NEK9,
KCNK4, SLC2A12, H2BC13, PCDHA10, MRM3, TMEM213, CALM3, SAMSN1, PIK3AP1, LDB3, ATXN2, PIGA, LYZ, CLIC1, CAMK2A, TCF21, XPO4, OR8B8, FOSL2, AZU1, DRC1, ACER1, RRP36, NOG, NSD2,
TSPEAR, SHH, CPLX2, OR6C68, IPPK, KCNT1, MT1B, COX6B1, GRB7, PTGS2, STX16, ZNF579, FOS, ESRRG, UCKL1, NCALD, N4BP2L2, MAP2K7, THAP5, RAP1GDS1, PRPF8, LEKR1, DCDC2B, HIGD1A, NDUFAF2,
AMOTL1, COL20A1, OR4K1, P4HTM, NAT2, VMA21, RANGRF, ATAD1, NHLRC3, SRPK1, FAM221B, HORMAD1, LYPD2, SLC4A9, FEZF1, TBX1, STOX1, CELSR1, LMO7, PDZRN4, PARP10, MYZAP, FERMT2, POLR1B, FCRL5,
METTL26, GSK3A, EPGN, SLC66A1LP, EPHB4, MED19, CXCL8, BCL2L14, SELENOS, C6orf47, LAMA5, SLC39A3, CH25H, TLCD2, SFTPB, SLC27A3, CHTF8, HTR1D, TAF5L, TRIM3, CRYGN, PTPRU, LPGAT1, USPL1, ZNF197,
KIF1B, MEGF10, CYP26B1, SERPINC1, EMC1, PRKACG, KLHDC4, PPARD, THOC2, BEX4, MBD3L1, SULT2A1, ZKSCAN4, PLA2G5, MB, SLC6A9, RASSF3, CFAP20DC, TM4SF20, SESN1, RNF167, LMNB2, THAP8, URGCP-MRPS24, ANG,
SLC24A2, DPY19L3, SNCB, CFAP52, FAIM2, URM1, AQP8, RBFOX3, ZNF460, KCNA7, LTBP3, E2F1, NUP160, APOE, SWT1, MICOS10, GALNT10, CACNB4, ADAMTS17, CSPP1, ZNF251, RPS6KA4, TREML1, PRR27, RASIP1,
TRAJ35, GRK3, AMZ1, NRL, ZNF331, C1orf159, INTS10, MATCAP1, C1S, OR2AG1, TSSK6, GLI3, ZNF117, PSMA6, DRAM2, MLXIP, ITGA2B, DDX27, TFAP2C, MTR, CNNM1, SLC7A10, ADPRS, ZNF485, PDHB,
STUM, DNAJC14, HNF1A, ZDHHC21, SOWAHB, NIBAN2, LACRT, DEGS2, HDAC2, SLC6A20, UBAP2, DACT2, A1BG, CNBD1, GFI1B, ERCC2, SLC45A4, SCAF8, RUNX2, ITGA2, DSCAML1, CCN1, DYM, TXNDC17, NME5,
TUBA8, CECR2, XKR8, MOSPD2, HSH2D, CDC45, THAP1, SURF2, C1orf56, POLD4, MPDU1, CEBPE, FIGNL1, NSA2, ZCCHC17, PPP1R42, GABRP, LONP2, PGRMC2, ISOC2, TRIP10, ERICH6, ZNF276, GDPGP1, CLEC4G,
BEND3, TOX, TSHZ1, C15orf62, RTRAF, TRAV13-2, TP63, TBCA, DUSP12, BRD9, VDAC3, PRKG2, SLC25A42, SURF6, ID4, SOCS5, MC2R, FNDC10, HSPB2, CREB1, LGI2, TRAJ20, TREML4, ARHGEF1, FSCN3,
WNT5A, THSD7A, RXRA, RTP3, DLD, KLHL24, NKIRAS2, BANP, ALDH9A1, TRIB2, CCT5, MAP3K14, SLC6A6, ZNF358, AGFG1, CCL22, CENPQ, ITK, TNC, DCAF1, UBE2D1, RPUSD1, PRPF39, ZNF71, EBF4,
SGCD, SCLT1, ZNF678, TOX2, TENT4A, ANKRD7, SSBP3, MYH15, MMACHC, SLC2A7, RPL5, NAF1, ID2, USP29, ANKRD53, TMA7, KCNJ1, OR2T10, KRTAP4-5, ACE2, PGM2, PIN4, MANBAL, GTF3C2, TRIM22,
SLC45A1, SLC4A10, C10orf120, SMYD5, KIFC3, CDC42EP5, RGSL1, EVI5, COPS8, OR7E24, UBALD1, VANGL2, NFYC, GRK2, ZBTB2, ESYT2, ONECUT3, FBN3, IL15, KRTAP21-2, PPP5C, CATSPERB, KIF1C, PCYOX1, ARMCX4,
TOMM5, TRIM5, C12orf43, C6orf15, MMAA, SBK1, OR52E8, PIGO, SLC6A15, NUCB1, ZNF91, PELO, ZNF354B, ITPRID1, MRGBP, CDH13, NUDT4B, ZNF540, LHFPL2, SLC16A10, RIMBP3C, MOCS1, CMC2, KPNA4, MGRN1,
UTY, TMEM26, TM6SF1, DCP1B, FAM193A, EBP, RPL10A, PSMB6, AVPR2, RNFT2, LGALSL, OR4D9, UBE2M, GPANK1, ATP6V1G2, PEX39, PEG10, NMNAT3, COX14, OGFOD3, CHRNA9, RMI2, VPS4B, ERVK3-1, KLF3,
CCDC68, MAVS, PGBD4, ASCC1, CNTNAP4, TAAR6, TAF13, MS4A8, TRIT1, DPY30, CENPH, TNFAIP2, KLHDC10, DDX50, GYPB, SERPINB5, SCYL1, LRRC8A, GLIS3, BICRA, ZPBP2, CCL20, ANK1, PLPP4, ZNF587B,
H2AC18, GABRA6, CSF1R, RUSC1, SPMIP5, NCOA6, CLEC2D, NDUFC2-KCTD14, OR2T6, EPC2, ACKR2, RNF208, SLC66A3, SMCP, CADM2, NCOR1, CRABP2, USE1, SH3BGRL3, TFF2, RPLP0, LRPAP1, CALCA, RASA2, HLA-DPB1,
H2AC20, SVIL, PPP1R16B, FLYWCH1, PPIL4, TRIM37, HCRTR1, TYW5, IFI6, GCK, ERP27, KGD4, SDCBP, TRIB1, CCNK, TRIM60, OR52N4, TMEM74, HPF1, CLEC5A, DIABLO, VAMP4, PIP5K1C, NRARP, ASCL4,
LIN9, UPK2, THAP6, ABI1, OBSCN-AS1, TEAD4, AGTRAP, ANXA5, TOR3A, FYCO1, GULP1, KIN, TUBGCP5, SMIM15, CBY1, FPGT, MTSS1, GPN2, HSD17B10, RNF130, LCP2, PKD2L2, PSD, SAMM50, UVSSA,
AATF, OR5T2, PATL2, GGA1, IQCC, KCTD17, SPATA31H1, RAD23B, P3H4, OR4C16, LCMT2, TRAV36DV7, HNRNPH1, HERPUD2, ZNF106, GALNT5, KMT2C, CD226, ETFA, CFAP221, CEP83, ALDH3A1, DNAJB11, CUBN, MAP4,
SPATA13, PLCD1, TMCO4, GNAT3, SPINK2, ADH5, PHF20, ACER3, SLC9B2, BNIP5, ROR1, MRPS22, MLPH, SH3BP4, TYR, MAP3K7, LRRC24, TBL1XR1, ITPRID2, SPATA19, HHLA1, TRPV3, MYADM, CMTM8, POLR1A,
ZNF483, ZNF57, SDHAF1, VTCN1, SLC26A2, GJB3, SARNP, ARMH1, MED11, GRIA1, SLC27A1, IL36RN, BAG6, E2F3, ARHGAP19, NES, FBXL5, TRIM55, SIRAL2, DOCK8-AS1, GLI2, DUSP3, GALNT1, CREBZF, RHNO1,
GNL3, BSND, CTDSP2, ZNF43, BCAS2, RNF227, TRAJ56, EXOC3, CABCOCO1, NOSIP, CT83, ZNF85, ARHGAP27, KRT86, SACM1L, FBXL15, GINS4, CXCL10, RICTOR, RAB6D, PRP4K, TTC1, ARHGAP4, ZNF280B, PARP16,
DNAH10, ARHGEF40, UGT2B15, FOSL1, AXIN2, NRTN, GRN, PSCA, DSCR4, HMGXB4, KRTAP23-1, PSORS1C2, DRC7, PEX1, VCAM1, MFNG, SPAST, SIRT6, HYKK, PUS7, ATRN, FZD10, SPINK5, IL23R, CPSF3,
HCLS1, TRAPPC12, CYP2C18, NUCLEOLIN, TMX4, PHC1, CCR4, NRP2, EEFSEC, CTTN, CHAF1B, IGFL4, MAP1LC3B, DOK5, AGR2, ARHGAP44, BTNL3, SYNE1, RPH3AL, RNASE2, METAP1, PCDHA3, RIF1, KCNQ1, LRR1,
DYNLRB2, BTG2, U2AF1L4, TBC1D5, CCL27, LYN, SNURF, SAR1A, ITM2C, RSU1, DNAAF8, ZNF133, CEP170B, ANKRD37, PPEF2, MON2, LIMK1, IPO5, NIPAL1, MBLAC2, GPRC5C, FKBP2, SOX7, CDC42BPB, TF,
MAPRE3, ATF1, KIF5A, CDC16, GAD1, RORA, BLMH, ANXA6, TRGV3, RHOBTB2, TRBJ2-5, NET1, ZBTB10, SFTPC, OSBP, ATP5MF, ATP10A, TWIST1, GTF2I, NAPEPLD, RPS20, NUDT21, BECN2, XRRA1, PSORS1C1,
SYNGR1, KIAA1549, ZNF799, SOS2, CLDN24, TPRN, JTB, LRTOMT, OR6Q1, TNFRSF11A, AMOT, IRF4, NIM1K, DDIAS, SDR16C5, IP6K2, PROS1, RPL38, MYH14, NME3, UCK2, SYT9, ICE2, ZBTB33, VWC2L,
CHD3, TMEM123, BAP18, CPVL, CUX2, OR13C9, SNRNP48, SLC2A3, ZC3HC1, CIZ1, KRT33A, OVCH1, OTULINL, TLE4, KCNAB1, TRBV5-1, COL27A1, AP1S2, SEPTIN9, PBLD, TSSK2, ARF5, RCBTB2, PRKCZ, HINT1,
PODN, SCYGR4, CAPN10, RAPGEFL1, FARS2, MRNIP, IL25, INPPL1, DGAT1, LIPG, COPS2, GATD1, AP4B1, FN3KRP, TRPM1, GM2A, MTX2, TRIM21, DERL3, AKAP12, SPCS3, CORO2B, KLHDC7A, WASL, CEP43,
FAM76A, ENAH, METAP2, KPNB1, ENTREP1, OR6J1, OPN5, ODF4, HSP90B1, ARHGAP18, ADNP2, RAB19, RPL7L1, C1QC, AFP, SLC13A5, POLG, ESCO2, TFAP2D, NELL1, CNIH2, GLIS2, INPP4A, HUS1B, ILK,
LOXL4, GSTZ1, TBC1D22A, PRDM11, JMY, DEFB125, PHB1, POU2AF1, MAB21L2, MVB12B, RPL11, EIF2D, TAB2, UGGT2, DEPDC4, MROH7, DDX56, GPR3, TRIM15, PLEKHG7, KCNQ2, PSMG1, NUP214, SDHC, MAP6,
BTF3, LCN8, MICU1, EFCAB8, DCUN1D3, SLC25A48, NBEA, HRC, ERN2, EBNA1BP2, TNFRSF4, MSRB3, PDIA6, AURKB, MAIP1, ABCB7, ARHGAP21, TATDN3, CEP164, RNF5, CLIP1, LRRC7, CBL, NPFF, ZFYVE1,
STOX2, P4HA1, JADE2, ZNF841, MMP17, TRMT9B, CLMP, KCNG3, RPN2, CEP104, RMDN3, RAP2A, TLDC2, UAP1, OR10G9, JPT2, UBE3C, INVS, FANCL, GRM8, ADPGK, AURKAIP1, TRMU, NRG4, IER5L,
C18orf32, STC1, LRP3, NPY2R, BPGM, TNFAIP6, HOXC8, PDE12, HJV, CEBPB, GPATCH2L, NACA2, KRABD5, TNFRSF21, PSAP, OR4S2, RBP5, TEX10, PYCR3, TMEM267, ATP5F1A, TRBV27, CYP1A1, USP17L24, MYO1D,
PECR, HSPA1L, EPHA4, SEMA6A, BUD13, KIAA0319, ETV2, TAS1R1, RALA, POU6F2, STK38, RPL35, SELL, CDK2AP1, CACNA1D, AKR1B15, YPEL3, OBI1, SLC9D1, TRIML2, RABEP1, NCEH1, CTNNA3, CALML5, TMEM259,
CARD6, CTU2, C5AR2, LEMD1, OR5F1, DDR1, WDR93, CALCB, HECTD2, C2CD5, ASPSCR1, PNOC, OSCAR, ACAP1, WDPCP, TRPM8, SCN8A, EIF2AK1, CCL3L1, CTH, GOSR2, RGS5, TLCD3B, HOMER2, TTLL9,
FOXN4, MICB, NDST4, DCXR, SLC35E2B, CCDC24, MLN, HAS2, BRD2, FGFR2, ARPP19, URB1, ZNF536, KLLN, RADIL, DSC3, TMEM231, RBM4B, FOXF2, TSPAN19, POM121L2, GSAP, BRD3, AMMECR1, GINS1,
TRMT61B, ZNF225, TSPAN33, FANCD2OS, CHD2, ANK3, ITGB1BP2, BUB1, ELANE, SLC25A28, H2BC15, ZNF446, AARS2, GPR37L1, CIB4, CRYZ, IGHV3-66, BPIFB4, CLDN15, IL17RD, OR2J2, VWA5B1, SPMIP4, DCDC2, UBA2,
TTC9B, RIT2, PDE4D, TUBB4A, INPP1, DEF8, C16orf95, GPN3, FGF13, YPEL2, TYW1, BCKDK, CD276, MEIG1, GMNN, MAP3K1, ST3GAL3, DUSP9, ANKLE1, VAMP3, TRIM32, CSNK1A1, CLCN4, CHMP5, REN
